# positive regulation of sodium ion export across plasma membrane

Organism: Canis lupus familiaris
Source: Gene Ontology annotations
Aspect: biological process
Evidence codes: IBA biological aspect of ancestor; IEA electronic annotation; ISS sequence or structural similarity

Any process that activates or increases the frequency, rate or extent of sodium ion export across the plasma membrane.

Genes annotated directly (2):
- ATP1B1 (ATPase Na+/K+ transporting subunit beta 1): involved in, IEA
- FXYD1 (FXYD domain containing ion transport regulator 1): involved in, IBA; IEA; ISS

Genes annotated directly: involved in, IBA (7):
- FXYD3 (FXYD domain containing ion transport regulator 3)
- FXYD6 (FXYD domain containing ion transport regulator 6)
- FXYD2 (FXYD domain containing ion transport regulator 2)
- FXYD4 (FXYD domain containing ion transport regulator 4)
- A0A8I3MJK1
- FXYD7 (FXYD domain containing ion transport regulator 7)
- A0A8I3Q152

Identifier: GO:1903278
Synonyms: positive regulation of sodium ion export from cell; up regulation of sodium ion export from cell; up-regulation of sodium ion export from cell; upregulation of sodium ion export from cell
Parent terms: is a positive regulation of sodium ion transmembrane transport; is a regulation of sodium ion export across plasma membrane
Regulates: positively regulates sodium ion export across plasma membrane
